# PMC4791758-13046 2016 317 MOESM2 ESM.xlsx-GSE16515 up-Symbol

Organism: Homo sapiens
Source: Enrichr library Rummagene signatures
Set type: gene sets mined from supplementary tables of open-access papers
Resource: https://rummagene.com/

Labelled up (1372):
ABCC3, ABCG1, ABHD17C, ABHD2, ABHD3, ABLIM3, ABR, ABRACL, ACOT7, ACP5, ACP6, ACSL5, ACTA2, ACTB, ACTN1, ACVR1, ADAM10, ADAM12, ADAM28, ADAM8, ADAM9, ADAMTS12, ADAMTS2, ADAP1, ADCY7,
ADGRF1, ADGRG6, ADM, ADORA2B, ADRM1, ADSS2, ADTRP, AEBP1, AGMAT, AGR2, AGR3, AGRN, AHNAK2, AHR, AK4, AK4P3, AKR1B10, AKR1B15, AKR1C1, AKR1C2, AKR1C3, AKR1C4, ALAS1, ALDH3B1, ALDOA,
ALDOC, ALOX5, ALOX5AP, ALS2CL, ALYREF, AMIGO2, AMMECR1, AMN, ANGPT2, ANKLE2, ANKRD22, ANLN, ANO1, ANP32E, ANTXR1, ANTXR2, ANXA1, ANXA10, ANXA2, ANXA2P2, ANXA3, AOC1, AP1M1, AP1M2, AP1S3,
AP2B1, AP3M2, APLP2, APOC1, APOE, APOL1, APOL2, AQP5, AQP9, AREG, ARFIP1, ARHGAP26, ARHGAP27, ARHGAP42, ARHGDIB, ARL14, ARL4A, ARL4C, ARPC1B, ARPC5, ARRDC2, ASAP2, ASL, ASPH, ASPHD1,
ASPHD2, ASPM, ASS1, ATAD2, ATL3, ATP10B, ATP11B, ATP1B3, ATP2C1, ATP2C2, ATP8B1, AURKA, B3GNT3, B3GNT5, B4GALT4, B4GALT5, BACE2, BAG1, BAIAP2L1, BAMBI, BASP1, BCAS1, BCL10, BCL11B, BCL2A1,
BCL2L1, BCL2L14, BCL2L15, BCR, BEAN1, BGN, BHLHE40, BICD1, BICDL1, BID, BIK, BIRC3, BIRC5, BMAL2, BMP2, BMP4, BORA, BPGM, BPIFB1, BPNT1, BST2, BTBD10, BUB1, BUB1B, C1GALT1,
C1QTNF3, CA13, CA9, CABLES1, CACNB3, CALD1, CALML4, CALU, CAMK2N1, CANT1, CAP1, CAPG, CAPN12, CAPN5, CAPN8, CAPN9, CARD11, CASP1, CAST, CBLC, CCDC68, CCL18, CCL2, CCL20, CCL3,
CCL3L1, CCL3L3, CCN4, CCN6, CCNA2, CCNB1, CCNB2, CD109, CD300A, CD300LF, CD47, CD52, CD55, CD82, CD86, CD9, CDA, CDC20, CDC25B, CDC42, CDC42EP5, CDCA3, CDCA7, CDCP1, CDH1,
CDH11, CDH17, CDH3, CDHR2, CDK1, CDK7, CDKN2A, CDKN2B, CDKN3, CDS1, CEACAM1, CEACAM21, CEACAM5, CEACAM6, CEACAM7, CEBPG, CELSR1, CEMIP, CENPA, CENPF, CENPK, CENPN, CENPU, CENPV, CENPW,
CEP170, CEP55, CERS6, CFB, CFL1, CGN, CHEK1, CHML, CHST11, CKAP2, CKLF, CKS1B, CKS2, CLDN1, CLDN12, CLDN18, CLDN2, CLDN23, CLDN4, CLDN7, CLEC7A, CLIC1, CLIC3, CLIP2, CLRN3,
CLTB, CMPK2, CMTM3, CMTM6, CNIH4, CNNM4, COL10A1, COL11A1, COL12A1, COL16A1, COL17A1, COL1A1, COL1A2, COL3A1, COL4A1, COL5A1, COL5A2, COL7A1, COL8A1, COL8A2, COLGALT1, COMP, COQ4, CORIN, CORO1C,
CORO2A, COTL1, CP, CPNE8, CRABP2, CRACD, CRIP1, CRYBG2, CST6, CSTA, CSTB, CTHRC1, CTNNA1, CTSA, CTSB, CTSC, CTSD, CTSE, CTSK, CTSL, CTSS, CTSV, CTTN, CTTNBP2NL, CXADR,
CXCL1, CXCL10, CXCL14, CXCL16, CXCL2, CXCL3, CXCL5, CXCL6, CXCR4, CYB5B, CYB5R2, CYBA, CYP2C18, CYP2C19, CYP2C9, CYP2J2, CYP2S1, CYP3A5, CYP4F3, CYSTM1, CYTH2, DACT1, DAPP1, DCBLD1, DCBLD2,
DDA1, DDAH2, DDX60, DEPDC1B, DHCR24, DHCR7, DHFR, DHFR2, DHRS9, DIO2, DKK1, DKK3, DLG1, DLGAP5, DMBT1, DNAJA4, DNAJB1, DNM2, DNTTIP1, DOCK5, DOCK6, DOK4, DPCD, DPP3, DPY19L1,
DPYSL3, DSG2, DSG3, DTL, DUOX2, DUOXA2, DUSP10, DUSP5, DUSP6, DYNLRB1, E2F8, EBP, ECM1, ECT2, EDAR, EDIL3, EDNRA, EFNA1, EFNA2, EFNA4, EFNA5, EFNB2, EGLN3, EHBP1L1, EHD1,
EHF, EIF4E2, EIF5A2, ELF3, ELF4, ELOVL1, ELOVL6, EMB, ENDOD1, ENO1, ENO2, ENTPD1, EPB41L1, EPHA2, EPHA4, EPHB4, EPHX4, EPPK1, EPS8, EPS8L1, EPS8L2, EPS8L3, EPSTI1, EPYC, ERBB2,
ERBB3, EREG, ERI1, ERO1A, ESRP1, ETHE1, ETNK1, ETS2, ETV1, EXPH5, EZH2, EZR, F11R, F5, FA2H, FAM3D, FANCD2, FANCI, FAP, FAR2, FAT1, FBN1, FBXO32, FCER1G, FCGR3A,
FCGR3B, FDFT1, FEN1, FERMT1, FGD5, FGD6, FGFBP1, FHL2, FLNA, FLNB, FN1, FNDC1, FOSL1, FOSL2, FOXC1, FOXD1, FOXF2, FOXL1, FOXM1, FOXQ1, FRMD5, FSCN1, FUT2, FUT2BP, FXYD3,
FXYD5, FZD2, GABRP, GALE, GALNT10, GALNT12, GALNT3, GALNT4, GALNT5, GALNT6, GAPDH, GAS2L3, GATA3, GBP1, GBP2, GBP3, GCHFR, GCNT2, GCNT3, GDA, GDPD3, GFUS, GINS1, GJB2, GJB3,
GMDS, GNA15, GOLM1, GPC6, GPD2, GPNMB, GPR137B, GPR35, GPR39, GPR87, GPRC5A, GPSM2, GPX2, GPX8, GREM1, GRHL1, GRN, GRP, GRTP1, GSK3B, GSKIP, GSTP1, GTF2IRD1, H2AC4, H2AC8,
H2BC5, HAS3, HAVCR2, HBEGF, HCAR2, HCAR3, HDAC9, HDGF, HELLS, HELZ2, HEPH, HHIP, HILPDA, HIP1, HK1, HK2, HKDC1, HMG20B, HMGA1, HMGA2, HMGCS1, HMMR, HOPX, HOXA10, HOXA3,
HOXB2, HOXB3, HOXB6, HOXB7, HOXC6, HPGD, HPS3, HPSE, HRH1, HS3ST1, HS3ST3A1, HSD17B2, HSD17B6, HSPA1A, HSPH1, ICAM1, ID1, ID3, IER3, IER5, IER5L, IFI27, IFI27L1, IFI27L2, IFI30,
IFI35, IFI44, IFI44L, IFIT1, IFIT1B, IFIT2, IFIT3, IFITM1, IFITM3, IFNGR2, IGF2BP2, IGF2BP3, IGFBP1, IGFBP3, IGFBP5, IGFL2, IGFL3, IGFL4, IGSF6, IGSF9, IL18, IL1A, IL1R2, IL1RAP, IL1RN,
IL20RB, IL2RG, IL4R, IL7, INAVA, INHBA, INPP4B, IQGAP1, IQGAP3, IRAK2, IRF1, IRF6, IRF7, IRF9, ISG15, ISG20, ISLR, ISM1, ITGA11, ITGA2, ITGA3, ITGAM, ITGB1, ITGB2, ITGB4,
ITGB5, ITGB6, ITGBL1, ITPR3, JPT1, JUP, KBTBD2, KCNE3, KCNK1, KCNN4, KCTD1, KCTD5, KDM5B, KIAA0930, KIAA1217, KIF11, KIF13B, KIF14, KIF18B, KIF20A, KIF23, KIF26B, KIF2C, KIF4A, KIF4B,
KITLG, KLF2, KLF4, KLF5, KLF7, KLHL29, KLHL7, KLK10, KLK6, KLK7, KLK8, KNL1, KPNA2, KRT16, KRT17, KRT18, KRT19, KRT23, KRT6A, KRT6B, KRT6C, KRT7, KRT8, KYNU, LACTB,
LAD1, LAMA3, LAMA4, LAMB3, LAMC2, LAMP5, LAPTM5, LBH, LCK, LCN2, LDAF1, LDHA, LDLR, LEF1, LEMD1, LGALS1, LGALS3, LGALS3BP, LGALS4, LGALS9, LGALS9B, LGALS9C, LGR5, LIF, LIPH,
LLGL2, LMNA, LMNB1, LMO4, LMO7, LOX, LOXL1, LOXL2, LPAR5, LPCAT2, LPCAT4, LPP, LRP5, LRRC15, LRRC31, LRRC66, LRRC8A, LRRFIP1, LRRN1, LSM4, LSR, LY6D, LY6E, LY75, LY75-CD302,
LYN, LYZ, MACC1, MACROD2, MACROH2A1, MAD1L1, MAD2L1, MAFF, MAL2, MALL, MAP3K8, MAP4K4, MAP7D1, MARCKSL1, MARCO, MATN3, MATR3, MBOAT1, MBOAT2, MCEMP1, MCM2, MCU, MCUB, MDK, MECOM,
MEGF6, MELK, MELTF, MET, MEX3D, MFAP2, MFAP5, MFGE8, MFSD6, MGAT4B, MGLL, MIA, MICA, MICAL2, MICALL2, MICB, MICOS10-NBL1, MICU1, MISP, MKI67, MLLT3, MLPH, MMP1, MMP11, MMP12,
MMP14, MMP28, MMP7, MMP9, MNDA, MOCOS, MPZL1, MPZL2, MR1, MREG, MROH6, MSANTD3-TMEFF1, MSLN, MSMO1, MST1R, MSX2, MTFR2, MTMR11, MUC1, MUC13, MUC16, MUC17, MUC20, MUC3A, MUC3B,
MUC4, MUC5AC, MUC5B, MUCL3, MVB12A, MVP, MX1, MX2, MXD1, MXRA8, MYD88, MYH14, MYL9, MYLK, MYO1E, MYOF, MYRF, N4BP1, NAB1, NADSYN1, NAPRT, NAV1, NBL1, NCALD, NCAPG,
NCEH1, NCF2, NCK1, NDC80, NDE1, NDNF, NECTIN2, NECTIN4, NEK2, NEK6, NET1, NFE2L3, NFYA, NHS, NME7, NMI, NMU, NNMT, NOX4, NPC1, NPC1L1, NPR3, NQO1, NR1I2, NREP,
NRG3, NRP2, NT5DC2, NT5E, NTM, NUAK1, NUF2, NUP62, NUSAP1, OAS1, OAS2, OAS3, OASL, OCIAD2, OCLN, ODAM, OLFM4, OLFML2B, OLR1, ONECUT2, OPN3, ORMDL2, OSBPL10, OSBPL3, OSMR,
OXTR, P3H2, P4HA1, PADI1, PAGR1, PAK1, PALLD, PANX1, PAQR8, PARD6B, PARP14, PARP3, PARP4, PARP9, PATL1, PBK, PCDH1, PCDH20, PCDH7, PCLAF, PCSK5, PCSK6, PDLIM3, PDLIM7, PDPN,
PDZK1IP1, PEA15, PELI1, PERP, PFDN2, PFKFB3, PFKP, PFN1, PGK1, PGM2, PGM2L1, PHACTR3, PHF19, PHLDA1, PHLDA2, PIAS3, PIEZO1, PIK3C2B, PIK3C2G, PITX1, PKM, PKP3, PLA2G10, PLA2G7, PLA2R1,
PLAAT3, PLAC8, PLAT, PLAU, PLAUR, PLBD1, PLD1, PLEC, PLEK2, PLEKHA2, PLEKHA6, PLIN3, PLLP, PLPP2, PLPP4, PLS1, PMAIP1, PMEPA1, PNKD, PNMA1, PNP, PNPLA3, POC1B-GALNT4, POF1B, POGLUT2,
POLB, PON2, POSTN, POU2F3, PPARG, PPFIBP1, PPL, PPP1R13L, PPP1R14C, PPP1R15A, PPP1R18, PPP1R3B, PPP2R2C, PRAG1, PRC1, PRDM1, PRDX1, PRKCI, PROM1, PROM2, PRR11, PRR15, PRR5L, PRRC2C, PRRG1,
PRRG4, PRRX1, PRSS8, PRXL2B, PSCA, PSEN1, PSG1, PSG3, PSG4, PSG6, PSG7, PSG8, PSG9, PSMB8, PSMB9, PTBP3, PTGES, PTGS2, PTHLH, PTK6, PTMA, PTPN12, PTPN22, PTPRC, PTPRH,
PTPRR, PTTG1, PTTG1IP, PTTG2, PTTG3P, PXDN, PYCARD, PYGB, PYHIN1, RAB11A, RAB25, RAB27B, RAB31, RAB34, RAB5IF, RAC2, RACGAP1, RAD51AP1, RAI14, RALA, RAN, RANBP1, RAP2B, RAPGEFL1, RAPH1,
RASAL2, RASGRP1, RASSF7, RCN1, RCN3, REEP3, REG4, RESF1, RFLNA, RGS1, RGS10, RGS16, RHBDF1, RHBDL2, RHOC, RHOF, RHPN2, RHPN2P1, RIGI, RIPK2, RIT1, RMI2, RNASET2, RND3, RNF128,
RNF145, RNF183, RNF19B, RNF213, RNF39, ROBO1, RRAS, RRM2, RSAD2, RTP4, RUNX1, RUNX2, RUSC1, S100A10, S100A11, S100A14, S100A16, S100A2, S100A4, S100A6, SACK1A, SACK1B, SACK1D, SACK1H, SAE1,
SALL4, SAMD12, SAMD9L, SAPCD2, SAT1, SBNO2, SCD, SCEL, SCIN, SCNM1, SCNN1A, SCO2, SCUBE3, SDC1, SDC4, SDCBP2, SDR16C5, SEMA3C, SEMA4B, SERINC2, SERPINA1, SERPINB2, SERPINB3, SERPINB4, SERPINB5,
SERPINB9, SERPINH1, SERTAD4, SESTD1, SF3B4, SFN, SFTA2, SGIP1, SGMS2, SGO2, SGPP2, SH3BGRL3, SH3KBP1, SH3RF1, SH3RF2, SHB, SHCBP1, SHISA2, SHROOM3, SIM2, SINHCAF, SIPA1L2, SIRAL1, SKAP2, SLC11A1,
SLC12A2, SLC12A8, SLC13A5, SLC16A1, SLC16A3, SLC16A4, SLC16A5, SLC16A6, SLC17A5, SLC1A1, SLC22A3, SLC24A3, SLC26A9, SLC29A2, SLC2A1, SLC2A14, SLC2A3, SLC35F2, SLC37A1, SLC39A10, SLC39A11, SLC39A4, SLC44A1, SLC44A2, SLC44A4,
SLC45A3, SLC4A11, SLC52A1, SLC52A2, SLC5A3, SLC60A1, SLC67A1, SLC6A14, SLC6A20, SLC6A6, SLC6A8, SLC7A11, SLC7A7, SLC9B2, SLCO1B1, SLCO1B3, SLCO1B7, SLCO3A1, SLCO4A1, SLFN11, SLFN13, SLFN5, SLPI, SMAD3, SMAGP,
SMARCA4, SMC4, SMIM31, SMS, SMURF1, SMYD3, SNRPD1, SORD, SORL1, SOX11, SOX4, SOX9, SP110, SP140, SP140L, SPAG1, SPARC, SPATS2L, SPDEF, SPICE1, SPIN4, SPINK5, SPINT1, SPINT2, SPOCK1,
SPON2, SPP1, SPRR1A, SPRR1B, SPRR3, SPTLC2, SQLE, SRD5A1, SRD5A3, SRGAP2, SRI, SRPX2, ST14, ST6GALNAC1, STAMBPL1, STAT1, STEAP1, STEAP1B, STIL, STING1, STK26, STRIP2, STX7, STYK1, SUCNR1,
SUGCT, SULF1, SULF2, SULT1C2, SYNC, SYT13, SYTL2, TACC3, TACSTD2, TAF9B, TAFA5, TAGLN, TAGLN2, TAP1, TAP2, TCAIM, TCF7L2, TEAD3, TESC, TFAP2A, TFCP2L1, TFF1, TFF2, TFF3, TFPI,
TFPT, TFRC, TGFA, TGFB1, TGFB1I1, TGFB2, TGFBI, TGFBR1, TGIF1, TGM2, THBS2, THEMIS2, THY1, TIGAR, TIMM50, TIMP1, TJP3, TK1, TM4SF1, TM4SF4, TMC5, TMC6, TMCC1, TMEFF1, TMEM154,
TMEM158, TMEM200A, TMEM44, TMEM45B, TMEM54, TMEM92, TMOD3, TMPRSS3, TMPRSS4, TMSB10, TNFAIP2, TNFAIP3, TNFAIP6, TNFRSF10A, TNFRSF10B, TNFRSF10C, TNFRSF10D, TNFRSF11A, TNFRSF11B, TNFRSF1B, TNFRSF21, TNFSF10, TNFSF11, TNFSF13B, TNFSF15,
TNFSF4, TNIK, TNNI2, TNS4, TOP2A, TOX3, TP53RK, TPBG, TPI1, TPM2, TPM4, TPRG1, TPX2, TRAF4, TRAK1, TREM1, TRIB2, TRIM14, TRIM15, TRIM16, TRIM16L, TRIM29, TRIM31, TRIM47, TRIM59,
TRIO, TRIP10, TRIP13, TRNP1, TRPM4, TSPAN1, TSPAN15, TSPAN5, TSPAN8, TSPO, TTC22, TTC9, TTK, TTLL12, TTYH3, TUBA1B, TUBA1C, TUBA4A, TUFT1, TWIST1, TXN, TYMP, TYMS, TYROBP, UBA6,
UBASH3B, UBE2C, UBE2L6, UBE2S, UBE2T, UGT8, UHMK1, UHRF1, ULBP1, ULBP2, ULBP3, UPP1, USH1C, USP18, USP41P, VASP, VCAN, VCL, VDAC1, VDR, VEGFA, VGLL1, VILL, VNN1, VSIG1,
VSIG2, WDR72, WFDC2, WNT2, WNT5A, XAF1, XDH, XRCC4, YOD1, YWHAZ, ZC3H12A, ZDHHC20, ZDHHC7, ZG16B, ZMYND8, ZNF185, ZNF267, ZNF365, ZNF532, ZNF703, ZWINT, ZYX

Study: PMC4791758, GSE16515
